glycosylphosphatidylinositol-N-acetylglucosaminyltransferase (GPI-GnT) complex
Drosophila melanogaster, Gene Ontology annotations

An enzyme complex that catalyzes the transfer of GlcNAc from UDP-GlcNAc to an acceptor phosphatidylinositol, the first step in the production of GPI anchors for cell surface proteins. The complex contains PIG-A, PIG-C, PIG-H, PIG-Q, PIG-P, and DPM2 in human, and Eri1p, Gpi1p, Gpi2p, Gpi15p, Gpi19p, and Spt14p in budding yeast.

Identifier: GO:0000506
Synonyms: GPI-GlcNAc transferase complex; GPI-GnT complex; GPI-N-acetylglucosaminyltransferase complex
Parent terms: is a membrane protein complex; is a endoplasmic reticulum protein-containing complex; is a transferase complex; part of endoplasmic reticulum membrane
Aspect: cellular component
Evidence codes: IBA biological aspect of ancestor; IEA electronic annotation; ISS sequence or structural similarity; NAS non-traceable author statement

Genes annotated directly (5):
- PIG-A (Phosphatidylinositol glycan anchor biosynthesis class A): part of, NAS PMID:29484956; IEA; IBA
- PIG-C (Phosphatidylinositol glycan anchor biosynthesis class C): part of, NAS PMID:29484956; IBA
- PIG-H (Phosphatidylinositol glycan anchor biosynthesis class H): part of, NAS PMID:29484956; IEA; IBA
- PIG-P (Phosphatidylinositol glycan anchor biosynthesis class P): part of, NAS PMID:29484956; ISS
- PIG-Q (Phosphatidylinositol glycan anchor biosynthesis class Q): part of, NAS PMID:29484956; ISS
